Cell Differentiation - Index expanded
Homo sapiens, miEAA, miRPathDB WikiPathways mature

microRNAs (19):
- hsa-miR-708-5p
- hsa-miR-429
- hsa-miR-135b-5p
- hsa-miR-103a-3p
- hsa-miR-4268
- hsa-let-7a-5p
- hsa-miR-135a-5p
- hsa-miR-34c-5p
- hsa-miR-200a-3p
- hsa-miR-4667-5p
- hsa-miR-4700-5p
- hsa-miR-223-3p
- hsa-miR-21-5p
- hsa-miR-145-5p
- hsa-let-7c-5p
- hsa-miR-8089
- hsa-miR-101-3p
- hsa-miR-126-3p
- hsa-miR-1181
